# AMBUNOL

Organism: Homo sapiens
Source: DGIdb

Targets (5):
- PLK1 (polo like kinase 1): DTC
- ALDH1A1 (aldehyde dehydrogenase 1 family member A1): DTC
- HPGD (15-hydroxyprostaglandin dehydrogenase): DTC
- CBX1 (chromobox 1): DTC
- KDM4A (lysine demethylase 4A): DTC
